Organism: Homo sapiens
Source: miEAA, NPInter mature

microRNAs (21):
- hsa-miR-199a-5p
- hsa-miR-96-5p
- hsa-miR-3129-5p
- hsa-miR-30d-3p
- hsa-miR-5590-3p
- hsa-miR-1271-3p
- hsa-miR-199b-5p
- hsa-miR-431-5p
- hsa-miR-142-3p
- hsa-miR-532-3p
- hsa-miR-182-3p
- hsa-miR-379-3p
- hsa-miR-486-3p
- hsa-miR-340-5p
- hsa-miR-423-5p
- hsa-miR-211-3p
- hsa-miR-30b-3p
- hsa-miR-204-3p
- hsa-miR-22-3p
- hsa-miR-338-3p
- hsa-miR-30e-3p

microRNA set: NONHSAG034303
